Organism: Candida albicans SC5314
Source: Candida Genome Database phenotype annotations

Genes whose perturbation gives this phenotype (1):
- MDR1 (Mdr1p): reduction of function, homozygous diploid, classical genetics PMID:41720080; overexpression, homozygous diploid, classical genetics PMID:41720080; overexpression, homozygous diploid, classical genetics, induced by benomyl PMID:41720080

Phenotype: chemical compound accumulation: increased (quaternary ammonium salt)
Parent terms: is a chemical compound accumulation: increased
